silver ion transmembrane transport
Canis lupus familiaris, Gene Ontology annotations

The directed movement of silver (Ag+) ions across a membrane.

Identifier: GO:1902601
Parent terms: is a silver ion transport; is a monoatomic cation transmembrane transport
Aspect: biological process
Evidence codes: IEA electronic annotation

Genes annotated directly (1):
- SLC31A1 (solute carrier family 31 member 1): involved in, IEA
